# Breast MDA-MB-231 BTO:0000815 MDAMB231 NCI60

Organism: Homo sapiens
Source: Enrichr library ProteomicsDB 2020
Set type: proteins with high abundance in a cell line or tissue by mass spectrometry
Resource: https://www.proteomicsdb.org/

Genes (208):
ACTN4, ADAT1, ADGRE5, AFAP1L2, AHDC1, AHR, AJUBA, AKTIP, AMOTL1, AMOTL2, ANAPC13, AP5S1, APBB2, ARF4, ARHGAP21, ARHGAP29, ARHGAP39, ARHGDIA, ARHGEF17, ARK2N, BAD, BARD1, BCOR, BMP2K, C19orf33,
C9orf40, CALB2, CAP2, CAPG, CAPN2, CAPNS1, CAST, CASZ1, CBFA2T2, CBX6, CCDC85C, CCND1, CD99L2, CDC25C, CDC42EP2, CDC42EP3, CENPU, CEP44, CEP55, CHCHD4, CLIC1, CLIC3, CNN3, CPEB4, CRIM1,
CSPP1, CUTA, CYTH3, DCTD, DDAH1, DNMBP, DOCK9, DYNC1I1, DYNC1I2, DYNLT3, E2F3, ECI2, EFEMP1, EHD1, EIF6, EPC1, EPG5, EPS8L2, EVI5, EVI5L, FAAP100, FBXO11, FCER1G, FCHO2, FILIP1L,
FKBP1A, FLNB, FOSL2, FOXP4, FRMD6, GMFB, GSTM3, GSTM4, GSTO1, GTF2H5, GTF2IRD1, HCFC2, HECTD1, HINT1, HPCAL1, HS2ST1, HTRA1, HYI, IFT20, IGFBP4, IQGAP3, IRS1, ITGB8, KCTD14, KDM6A,
KIAA1217, KIF13A, KIF5B, KLC2, LATS1, LIX1L, LMTK2, LOXL2, LYST, MAFF, MANSC1, MAPK14, MBNL2, MEA1, MED31, MKRN1, MPRIP, MTCL2, MYL6, MZT1, NAMPT, NAP1L1, NCAPH2, NDEL1, NR2F2,
NTAN1, NUDCD1, OPTN, PARVA, PCGF5, PHF12, PHF21A, PHLDB2, PLAT, PLAU, PLIN3, PLXNA2, POLI, PPP1R11, PRKAG2, PRSS3, PSMD2, PTPN14, PXK, RAB11FIP5, RAPH1, RASA1, RBMS2, RCN1, REPS2,
REST, RILPL1, RNF7, RPAP2, RUFY2, S100A4, S100A6, SERPINB6, SHB, SHKBP1, SIK2, SMAD5, SMURF2, SNX14, SNX24, SPA17, SREBF2, SRPK1, STARD13, STK25, SVIL, SYDE1, TBC1D2, TBC1D22B, TBC1D25,
TBX3, TCEA3, TCEAL1, TGM2, TIMP3, TMSB10, TMSB4X, TNRC18, TNRC6C, TNS3, TP53, TPCN1, TRERF1, TRIM44, TRIP11, TTC12, TTC21B, TUBA1C, TYW5, UACA, UBE2B, USP40, WDFY3, WDR1, WWC3,
YBX1, YWHAB, YWHAE, ZBTB2, ZEB1, ZFAND3, ZNF185, ZNF511
